Organism: Homo sapiens
Source: Harmonizome dataset GeneRIF Biological Term Annotations
Set type: biological term
Association: gene-biological term associations from literature-supported statements describing functions of genes
Measurement: association by literature curation

Genes (96):
- A2M (alpha-2-macroglobulin)
- ABCG2 (ATP binding cassette subfamily G member 2 (JR blood group))
- ACADS (acyl-CoA dehydrogenase short chain)
- AKT1 (AKT serine/threonine kinase 1)
- APOB (apolipoprotein B)
- ATXN3 (ataxin 3)
- AVP (arginine vasopressin)
- AVPR1A (arginine vasopressin receptor 1A)
- BAG2 (BAG cochaperone 2)
- BAG3 (BAG cochaperone 3)
- BAX (BCL2 associated X, apoptosis regulator)
- BECN1 (beclin 1)
- CALR (calreticulin)
- CANX (calnexin)
- CBS (cystathionine beta-synthase)
- CFTR (CF transmembrane conductance regulator)
- CLPB (ClpB family mitochondrial disaggregase)
- CLU (clusterin)
- CSNK2A1 (casein kinase 2 alpha 1)
- DERL1 (derlin 1)
- DERL2 (derlin 2)
- DERL3 (derlin 3)
- DNAJB11 (DnaJ heat shock protein family (Hsp40) member B11)
- DNAJB9 (DnaJ heat shock protein family (Hsp40) member B9)
- DNAJC10 (DnaJ heat shock protein family (Hsp40) member C10)
- DVL1 (dishevelled segment polarity protein 1)
- EDEM1 (ER degradation enhancing alpha-mannosidase like protein 1)
- EDEM2 (ER degradation enhancing alpha-mannosidase like protein 2)
- ELANE (elastase, neutrophil expressed)
- EPM2A (EPM2A glucan phosphatase, laforin)
- ERLEC1 (endoplasmic reticulum lectin 1)
- ERN1 (endoplasmic reticulum to nucleus signaling 1)
- ERO1A (endoplasmic reticulum oxidoreductase 1 alpha)
- F12 (coagulation factor XII)
- GH1 (growth hormone 1)
- GNRHR (gonadotropin releasing hormone receptor)
- GPR37 (G protein-coupled receptor 37)
- HDAC6 (histone deacetylase 6)
- HDAC7 (histone deacetylase 7)
- HECW1 (HECT, C2 and WW domain containing E3 ubiquitin protein ligase 1)
- HLA-B (major histocompatibility complex, class I, B)
- HSPB8 (heat shock protein family B (small) member 8)
- HSPBP1 (HSPA (Hsp70) binding protein 1)
- HSPH1 (heat shock protein family H (Hsp110) member 1)
- HTRA2 (HtrA serine peptidase 2)
- HTT (huntingtin)
- IDUA (alpha-L-iduronidase)
- INS (insulin)
- JKAMP (JNK1/MAPK8 associated membrane protein)
- KDELR1 (KDEL endoplasmic reticulum protein retention receptor 1)
- KIFAP3 (kinesin associated protein 3)
- KLK1 (kallikrein 1)
- LIPC (lipase C, hepatic type)
- MAN1A1 (mannosidase alpha class 1A member 1)
- MAN1B1 (mannosidase alpha class 1B member 1)
- MAN1C1 (mannosidase alpha class 1C member 1)
- MAPK8 (mitogen-activated protein kinase 8)
- MAPT (microtubule associated protein tau)
- MGRN1 (mahogunin ring finger 1)
- MYCN (MYCN proto-oncogene, bHLH transcription factor)
- NBN (nibrin)
- NCOR1 (nuclear receptor corepressor 1)
- NHLRC1 (NHL repeat containing E3 ubiquitin protein ligase 1)
- NNAT (neuronatin)
- OS9 (OS9 endoplasmic reticulum lectin)
- PARK7 (Parkinsonism associated deglycase)
- PDIA2 (protein disulfide isomerase family A member 2)
- PRKG1 (protein kinase cGMP-dependent 1)
- PRKN (parkin RBR E3 ubiquitin protein ligase)
- PRNP (prion protein (Kanno blood group))
- PSMD8 (proteasome 26S subunit, non-ATPase 8)
- RELA (RELA proto-oncogene, NF-kB subunit)
- REN (renin)
- RHO (rhodopsin)
- SDF2L1 (stromal cell derived factor 2 like 1)
- SELENOK (selenoprotein K)
- SERPINA1 (serpin family A member 1)
- SFTPC (surfactant protein C)
- SLC6A3 (solute carrier family 6 member 3)
- SNCA (synuclein alpha)
- SOD1 (superoxide dismutase 1)
- SQSTM1 (sequestosome 1)
- STAT5B (signal transducer and activator of transcription 5B)
- TGM2 (transglutaminase 2)
- TOR1A (torsin family 1 member A)
- TP53 (tumor protein p53)
- TTR (transthyretin)
- UBB (ubiquitin B)
- UBE3A (ubiquitin protein ligase E3A)
- UCHL1 (ubiquitin C-terminal hydrolase L1)
- UMOD (uromodulin)
- VAPB (VAMP associated protein B and C)
- VCP (valosin containing protein)
- WDFY3 (WD repeat and FYVE domain containing 3)
- XBP1 (X-box binding protein 1)
- YOD1 (YOD1 deubiquitinase)

Gene set: misfolded
